Curated Gene Ontology annotations of one organism
Evidence codes: EXP inferred from experiment; ISS sequence or structural similarity

cellular detoxification (biological process, GO:1990748)
- CDT1 (Protein CADMIUM TOLERANCE 1): involved in, ISS

plasma membrane (cellular component, GO:0005886)
- CDT1: located in, EXP PMID:19017626

metal ion binding (molecular function, GO:0046872)
- CDT1: enables, ISS

metal ion sequestering activity (molecular function, GO:0140487)
- CDT1: enables, ISS

Organism: Digitaria ciliaris
